Organism: Drosophila melanogaster
Source: Gene Ontology annotations
Aspect: biological process
Evidence codes: IBA biological aspect of ancestor; IDA direct assay; IEA electronic annotation; IGI genetic interaction; IMP mutant phenotype; ISS sequence or structural similarity

Genes annotated directly (20):
- Atg1 (Autophagy-related 1): involved in, IMP PMID:36323236; IBA
- Atg101 (Autophagy-related 101): involved in, IMP PMID:36213625; IGI with BNIP3 PMID:40801807
- Atg16 (Autophagy-related 16): involved in, IMP PMID:37633267
- Atg17 (Autophagy-related 17): involved in, IMP PMID:36323236
- Atg18a (Autophagy-related 18a): involved in, IMP PMID:23873149; IMP PMID:30571977; IDA PMID:40801807
- Atg2 (Autophagy-related 2): involved in, IMP PMID:30571977
- Atg4a (Autophagy-related 4a): involved in, ISS; IBA
- Atg4b (Autophagy-related 4b): involved in, ISS; IBA
- Atg7 (Autophagy-related 7): involved in, ISS; IBA
- Atg9 (Autophagy-related 9): involved in, IMP PMID:30571977; IBA
- BNIP3 (BNIP3): involved in, IMP PMID:36213625; IMP PMID:36323236; IMP PMID:37633267; IMP PMID:40801807; 3 more
- CG11141 (uncharacterized protein): involved in, ISS
- CG5676 (uncharacterized protein): involved in, IGI with Uch PMID:34244144; ISS
- Mtch (Mitochondrial carrier homolog 1): involved in, IGI with Pink1 PMID:41576035
- Nipsnap (nipsnap): involved in, IBA; IEA
- park (parkin): involved in, IMP PMID:24192653; IMP PMID:37633267; IBA; IEA
- Pink1 (PTEN-induced putative kinase 1): involved in, IMP PMID:37633267
- Rack1 (Receptor of activated protein kinase C 1): involved in, IMP PMID:36323236
- Uba1 (Ubiquitin activating enzyme 1): involved in, IMP PMID:23873149
- Vps13D (Vacuolar protein sorting 13D): involved in, IMP PMID:29307555; IMP PMID:37633267

Genes annotated directly: involved in, IBA (8):
- Aduk (Another Drosophila Unc-51-like kinase)
- Atg13 (Autophagy-related 13)
- Atg14 (Autophagy-related 14)
- Atg5 (Autophagy-related 5)
- Atg6 (Autophagy-related 6)
- Atg8a (Autophagy-related 8a)
- Atg8b (Autophagy-related 8b)
- ref(2)P (refractory to sigma P)

GO term: mitophagy
The selective autophagy process in which a mitochondrion is degraded by macroautophagy.
Identifier: GO:0000423
Synonyms: macromitophagy
Parent terms: is a autophagy of mitochondrion; is a macroautophagy
Child terms with annotated genes: type 2 mitophagy (2)
